RNA absent from cell during cellular response to thiamine starvation
Schizosaccharomyces pombe, PomBase single-locus phenotype annotations

A cell phenotype observed in the vegetative growth phase of the life cycle in which the amount of RNA measured in a cell is too low to detect during a cellular response to thiamine starvation. Total RNA or a specific RNA may be affected.

Identifier: FYPO:0003644
Synonyms: RNA absent from cell during cellular response to thiamine starvation during vegetative growth; RNA absent from cell during cellular response to vitamin B1 starvation; transcripts absent from cell during cellular response to thiamine starvation; undetectable RNA level during cellular response to thiamine starvation
Parent terms: is a decreased RNA level during cellular response to thiamine starvation; is a RNA absent from cell during vegetative growth

Genes whose perturbation gives this phenotype (1):
- thi1 (DNA-binding transcription factor Thi1): thi1-1 (unknown, Not assayed or wild type, transcript expression level) PMID:7961415
